GO term: DNA binding, bending
Species: Candida parapsilosis CDC317
Database: Gene Ontology annotations
Description: The activity of binding selectively and non-covalently to and distorting the original structure of DNA, typically a straight helix, into a bend, or increasing the bend if the original structure was intrinsically bent due to its sequence.
Identifier: GO:0008301
Synonyms: DNA bending activity; DNA bending involving DNA binding
Parent terms: is a DNA binding
Aspect: molecular function
Evidence codes: IEA electronic annotation

Genes annotated directly (1):
- CAP1 (DNA-binding transcription factor): enables, IEA
